Gene set: Drug ADME
Species: Homo sapiens
Database: Harmonizome dataset Reactome Pathways 2024
Link: https://reactome.org/PathwayBrowser/#/R-HSA-9748784
Set type: pathway
Association: protein-pathway associations from curated pathways
Measurement: association by literature curation

Genes (108):
VAV3, PON3, CES2, HSD11B2, UGT2B4, IMPDH1, SULT1A1, ACSM2B, ADK, GGT6, UGT1A8, GLYATL2, PCK1, VAV1, SLC29A1, NAT1, UGT2B10, NME2, BSG, CYP2C8, SLCO1A2, ACSM4, GMPS, HSD11B1, PNP,
UGT2A1, UGT3A1, ADH1A, GGT1, SULT1C4, NUDT15, GUK1, GSTM1, NT5C2, UGT1A3, ABCG2, SLC22A2, ABCB1, MAPDA, ACSM2A, UGT1A5, UGT3A2, GSTA2, PON1, SLC22A1, ADA, UGT1A9, SLC22A3, XDH, ALB,
SULT1A4, ABCC2, ACSM5, GLYATL1, UGT2B17, SLCO1B3, SLC22A7, UGT1A1, SLC28A3, SLC29A3, GGT5, SULT1A3, SERPINA6, AKR1C1, ITPA, CYP3A4, SLC22A8, UGT1A6, ABCC3, RAC1, GLYAT, UGT1A4, VAV2, SULT2A1, SLC29A2,
CYP2D6, SLC16A1, SLCO2B1, BCHE, GLYATL3, UGT2A3, IMPDH2, UGT2B28, GSTA1, UGT1A7, CNDP2, UGT1A10, CES1, CYP2C19, GSTP1, UGT2B7, GGT7, ABCC5, NAT2, CYP2C9, HPRT1, TPMT, NME1, SLC28A2, ABCC4,
UGT2B11, ABCC1, SLCO1B1, GSTT1, CYP2E1, UGT2B15, SULT1E1, ACY1
